Organism: Homo sapiens
Source: Enrichr library Virus-Host PPI P-HIPSTer 2020
Set type: human proteins that interact, or are predicted to interact, with a virus or viral protein
Resource: http://phipster.org/

Genes (97):
- VEGFB (vascular endothelial growth factor B)
- RPS6KL1 (ribosomal protein S6 kinase like 1)
- MACF1 (microtubule actin crosslinking factor 1)
- H2AC6 (H2A clustered histone 6)
- ERBB3 (erb-b2 receptor tyrosine kinase 3)
- PIK3R3 (phosphoinositide-3-kinase regulatory subunit 3)
- BAG1 (BAG cochaperone 1)
- APLP1 (amyloid beta precursor like protein 1)
- HSPA8 (heat shock protein family A (Hsp70) member 8)
- CALM1 (calmodulin 1)
- UQCR11 (ubiquinol-cytochrome c reductase, complex III subunit XI)
- H2AC21 (H2A clustered histone 21)
- H2AZ1 (H2A.Z variant histone 1)
- MACROH2A2 (macroH2A.2 histone)
- STAT3 (signal transducer and activator of transcription 3)
- H2AC20 (H2A clustered histone 20)
- CTNNB1 (catenin beta 1)
- SUMO2 (small ubiquitin like modifier 2)
- NPM1 (nucleophosmin 1)
- H2BC3 (H2B clustered histone 3)
- FN1 (fibronectin 1)
- IQUB (IQ motif and ubiquitin domain containing)
- H2AC1 (H2A clustered histone 1)
- H2BW1 (H2B.W histone 1)
- ABL1 (ABL proto-oncogene 1, non-receptor tyrosine kinase)
- BAG3 (BAG cochaperone 3)
- CHERP (calcium homeostasis endoplasmic reticulum protein)
- DST (dystonin)
- ITSN1 (intersectin 1)
- UBD (ubiquitin like modifier D)
- H2AC4 (H2A clustered histone 4)
- CDK2 (cyclin dependent kinase 2)
- UBTD2 (ubiquitin domain containing 2)
- H2AC18 (H2A clustered histone 18)
- TCF3 (transcription factor 3)
- UBC (ubiquitin C)
- STAT1 (signal transducer and activator of transcription 1)
- NPHP3 (nephrocystin 3)
- CACNA1A (calcium voltage-gated channel subunit alpha1 A)
- SPTA1 (spectrin alpha, erythrocytic 1)
- EP300 (EP300 lysine acetyltransferase)
- GRAPL (GRB2 related adaptor protein like)
- H2AJ (H2A.J histone)
- PXN (paxillin)
- YWHAE (tyrosine 3-monooxygenase/tryptophan 5-monooxygenase activation protein epsilon)
- DUSP5 (dual specificity phosphatase 5)
- B2M (beta-2-microglobulin)
- MACROH2A1 (macroH2A.1 histone)
- GRB2 (growth factor receptor bound protein 2)
- YWHAZ (tyrosine 3-monooxygenase/tryptophan 5-monooxygenase activation protein zeta)
- H4C1 (H4 clustered histone 1)
- KALRN (kalirin RhoGEF kinase)
- SCN2B (sodium voltage-gated channel beta subunit 2)
- STIP1 (stress induced phosphoprotein 1)
- GSK3B (glycogen synthase kinase 3 beta)
- SNX32 (sorting nexin 32)
- ESR1 (estrogen receptor 1)
- ERBB4 (erb-b2 receptor tyrosine kinase 4)
- EZR (ezrin)
- CD8B (CD8 subunit beta)
- RAD23B (RAD23 nucleotide excision repair protein B)
- H2AC12 (H2A clustered histone 12)
- VSTM2B (V-set and transmembrane domain containing 2B)
- HSPA5 (heat shock protein family A (Hsp70) member 5)
- APP (amyloid beta precursor protein)
- H2AC25 (H2A clustered histone 25)
- SRMS (src-related kinase lacking C-terminal regulatory tyrosine and N-terminal myristylation sites)
- TXK (TXK tyrosine kinase)
- UBTD1 (ubiquitin domain containing 1)
- H2BC21 (H2B clustered histone 21)
- H2AC14 (H2A clustered histone 14)
- H2AC11 (H2A clustered histone 11)
- ATM (ATM serine/threonine kinase)
- SGTA (small glutamine rich tetratricopeptide repeat co-chaperone alpha)
- SIN3A (SIN3 transcription regulator family member A)
- UBQLN3 (ubiquilin 3)
- STAT5A (signal transducer and activator of transcription 5A)
- CSNK2A1 (casein kinase 2 alpha 1)
- ERBB2 (erb-b2 receptor tyrosine kinase 2)
- IFIT1B (interferon induced protein with tetratricopeptide repeats 1B)
- SPTBN5 (spectrin beta, non-erythrocytic 5)
- INSRR (insulin receptor related receptor)
- CDC23 (cell division cycle 23)
- TAP2 (transporter 2, ATP binding cassette subfamily B member)
- H2AZ2 (H2A.Z variant histone 2)
- PEX5 (peroxisomal biogenesis factor 5)
- H2AX (H2A.X variant histone)
- DYNC1H1 (dynein cytoplasmic 1 heavy chain 1)
- VPREB3 (V-set pre-B cell surrogate light chain 3)
- GRIN1 (glutamate ionotropic receptor NMDA type subunit 1)
- ANXA6 (annexin A6)
- PILRB (paired immunoglobin like type 2 receptor beta)
- VCAM1 (vascular cell adhesion molecule 1)
- BRCA1 (BRCA1 DNA repair associated)
- H2AC7 (H2A clustered histone 7)
- MSN (moesin)
- SRC (SRC proto-oncogene, non-receptor tyrosine kinase)

Gene list: Menangle virus phosphoprotein (gene: V/P)
